# SCML4 (Scm polycomb group protein like 4)

Organism: Homo sapiens
Source: ChEA3 tissue library, circulatory
Content: genes co-expressed with the factor in samples of this tissue

Co-expressed genes (300):
ZNF831, TMC8, TBC1D10C, RDM1, ITK, IKZF1, TXK, TCF7, IPCEF1, PARVG, BIN2, DENND2D, STK4, CD226, FYB1, TRAJ31, PCDH11Y, LEF1, CD28, TRAJ6, IL7R, TRAJ10, TRAJ3, CD3E, SLA,
GRAP2, PTPRC, IRAG2, TRAJ23, BTLA, KANSL1, C11orf65, NFAM1, TRAJ9, PARP8, SELL, FGD2, RCAN3, TRAJ29, TRAJ36, IGHVIII-2-1, TRAJ42, TRAJ48, ATP5MC2P3, GLCCI1, TRAJ21, TRAJ37, AKNA, CYCSP23, VAV1,
TRAJ41, CTD-2193P3.1, IL16, SASH3, TRAV27, CSF3R, TRAJ17, FHIT, RASGRP2, TRAJ55, IQGAP2, TRAJ27, TRBV12-1, GVINP1, TRAJ16, TDRD6, FNDC9, SORL1, RP11-317B3.2, CAMK4, SATB1, PDE3B, TRBJ1-5, ATM, TRAJ11,
TRAV17, NLRC3, DAPP1, PZP, SYK, SMCHD1, NCKAP1L, LRRC37A2, OXNAD1, TENM1, RBBP8P1, FCRL1, CD84, LINS1, SIDT1, APOBR, TRABD2A, RP11-241M13.2, FKBP5, BTNL9, CEP85L, IKZF2, SNX20, CCDC88B, NCF1,
TRBV7-6, RP11-995C19.2, TRAJ38, TIMD4, ARL17B, IL10RA, IKZF3, TRAJ7, TRAJ43, STAB2, CCNG1P1, TRAJ40, RP11-564A8.8, TRAJ46, MGAM2, TRBV23-1, PNISR, ARG1, FCGR3B, SYCP2, TRAJ8, TRAJ33, RNF138, TRAJ52, STK17B,
RP1-151B14.9, DOCK8, EVI2A, ZNF430, TRAJ25, RNF138P1, ZNF101, VNN2, RP13-93L13.1, OR10G2, CLEC2D, GOLGA5P1, RP11-558F24.2, GRIN2B, NKTR, PLG, RP11-271K11.5, HSPE1P11, ZFAND5, SPIC, GPA33, FGD3, SLC11A1, NLRP6, SLAMF6,
TLDC2, TRAJ44, TRBV6-8, TRBV6-6, TRAJ51, USP15, RNF125, ZNF571, TESPA1, ETS1, MROH9, TRBJ1-6, TMEM131L, PRKCB, RP4-673D20.5, ZC3H12D, SUPT4H1P2, TRAJ50, ACAP1, RP5-1092L12.2, RP11-327P2.7, RP3-453I5.2, KLKP1, TRBV16, SPN,
AL356053.1, BRWD3, DEFA1B, SIGLEC10, BCL2, SIGLEC8, CEACAM4, SIRPG, CD6, F5, PLXNC1, TRBV7-5, N4BP2L2, MTND4P7, PDSS1P1, ALOX5, JAK3, FDCSP, PZP2P, SYTL1, CORO1A, TRAF3IP3, TRBJ1-3, RHD, TRAV12-1,
TRAJ20, TFF2, HSH2D, CYTIP, CTB-133G6.1, RBM39, ZNF107, CCL21, BCL11B, HRG, IRF4, LRRC37A3, RFX3, TRAJ13, ZNF721, PTPN2, TRAJ19, SCN4A, RASSF5, OR5H6, HYCC2, MED28, N4BP2L1, ADAM28, ZBTB25,
TRAJ28, GSAP, MS4A4E, ZNF253, TRBV19, TRAJ30, SPOCK2, LY9, HNRNPA1P76, CTHRC1P1, TRAJ2, RSRP1, CLNK, CXCR2P1, DLEU1, AC010086.1, CPM, ZNF345, ZNF33A, RP11-182I10.1, PRSS27, GPR160, TAS2R4, TRBJ1-4, KBTBD11,
LCP1, CFAP97D1, TRAJ5, CYTH4, RAB11FIP4, RPL21P123, LRRN2, FCMR, TRAJ1, SLC37A2, GPR18, TC2N, SPATA1, GNAT3, CNR1, CLK1, RP11-1008M1.1, TRAJ32, NPL, RP11-44D5.1, NIBAN3, JAML, SEMA4D, SPIB, LEPROTL1,
INTS6L, C12orf76, ITGB2, FMN1, RP11-1023L17.1, KLRC1, TXNIP, MYO3A, CXCL13, FAM185BP, RASGRP1, METTL4, GCSAML, IL18RAP, GFRAL, RP3-370M22.8, LAX1, RP11-236F9.2, AIRE, MAK, DEF6, ALG13, TAMM41, PARP11, MPP7
